Organism: Mus musculus
Source: CellMarker 2.0
Tissue: Brain
Condition: normal

Marker genes (6):
- Stat4 (signal transducer and activator of transcription 4): experiment (PMID 34764281)
- Gzmb (granzyme B): experiment (PMID 34764281)
- Cd8b1 (CD8 subunit beta 1): experiment (PMID 34949812)
- Cd8a (CD8 subunit alpha): experiment (PMID 34949812)
- Cd69 (CD69 antigen): experiment (PMID 31681285)
- Tbrc2: experiment (PMID 34764281)

Cell type: CD8+ T cell, Brain
Cell Ontology: CL:0000625
Papers: Augmented Brain Infiltration and Activation of Leukocytes After Cerebral Ischemia in Type 2 Diabetic Mice. Frontiers in immunology 2019 (PMID 31681285) | Interferon-driven brain phenotype in a mouse model of RNaseT2 deficient leukoencephalopathy. Nature communications 2021 (PMID 34764281) | Benchmarking atlas-level data integration in single-cell genomics. Nature methods 2021 (PMID 34949812)
